# MicroRNA MIR190 family (MIR190)

Organism: Homo sapiens
Source: HGNC gene groups

References: PMID:21750348, PMID:30421125.

Members (2):
- MIR190A (microRNA 190a)
- MIR190B (microRNA 190b)

Identifier: HGNC group 1760
Parent terms: subgroup of MicroRNAs (MIR)
